Cell type: Epithelial cell, Pancreatic islet
Species: Homo sapiens
Database: CellMarker 2.0
Cell Ontology: CL:0000066
Papers: Single-cell transcriptomics of human islet ontogeny defines the molecular basis of β-cell dedifferentiation in T2D. Molecular metabolism 2020 (PMID 32739450)
Tissue: Pancreatic islet
Condition: normal

Marker genes (9):
- BACE2 (beta-secretase 2): experiment (PMID 32739450)
- TJP2 (tight junction protein 2): experiment (PMID 32739450)
- ELF3 (E74 like ETS transcription factor 3): experiment (PMID 32739450)
- SLC15A1 (solute carrier family 15 member 1): experiment (PMID 32739450)
- CDH1 (cadherin 1): experiment (PMID 32739450)
- CA2 (carbonic anhydrase 2): experiment (PMID 32739450)
- DSC2 (desmocollin 2): experiment (PMID 32739450)
- EPCAM (epithelial cell adhesion molecule): experiment (PMID 32739450)
- MACC1 (MET transcriptional regulator MACC1): experiment (PMID 32739450)
